microRNA set: TUBA4A
Species: Homo sapiens
Database: miEAA, NPInter precursor

microRNAs (1):
- hsa-mir-320a
